Relations of Homo sapiens WNK3 in MSigDB transcription factor motif sets, through Pathway Commons

WNK3 has its expression controlled by FOXO4; ZEB1.